Organism: Mus musculus
Source: miEAA, GO Annotations indirect mature

microRNAs (4):
mmu-miR-466d-5p, mmu-miR-466i-5p, mmu-miR-466k, mmu-miR-466l-5p

microRNA set: cellular response to glyceraldehyde (GO:1905631)
